GO0001078 rna polymerase ii binding in negative regulation of transcription
Homo sapiens, miEAA, miRWalk GO mature

microRNAs (70):
- hsa-let-7a-5p
- hsa-let-7b
- hsa-let-7b-5p
- hsa-let-7c
- hsa-let-7c-5p
- hsa-let-7d-5p
- hsa-let-7e
- hsa-let-7e-5p
- hsa-let-7f-5p
- hsa-let-7g
- hsa-let-7g-5p
- hsa-miR-1-3p
- hsa-miR-100-5p
- hsa-miR-103a-3p
- hsa-miR-10a-5p
- hsa-miR-10b-5p
- hsa-miR-124-3p
- hsa-miR-125b-5p
- hsa-miR-1260b
- hsa-miR-1301-3p
- hsa-miR-132-3p
- hsa-miR-138-5p
- hsa-miR-148b-3p
- hsa-miR-153-3p
- hsa-miR-155-5p
- hsa-miR-16-5p
- hsa-miR-181a-5p
- hsa-miR-181b-5p
- hsa-miR-182-5p
- hsa-miR-185-5p
- hsa-miR-186-5p
- hsa-miR-192-5p
- hsa-miR-196a-5p
- hsa-miR-199b-5p
- hsa-miR-203a-3p
- hsa-miR-204-5p
- hsa-miR-20a-5p
- hsa-miR-21-5p
- hsa-miR-214-3p
- hsa-miR-22-3p
- hsa-miR-221-3p
- hsa-miR-222-3p
- hsa-miR-223-3p
- hsa-miR-23a-3p
- hsa-miR-25-3p
- hsa-miR-26a-5p
- hsa-miR-26b-5p
- hsa-miR-27a-3p
- hsa-miR-296-3p
- hsa-miR-29c-3p
- hsa-miR-320a-3p
- hsa-miR-324-3p
- hsa-miR-335-5p
- hsa-miR-34a-5p
- hsa-miR-34b-3p
- hsa-miR-34c-5p
- hsa-miR-370-3p
- hsa-miR-454-3p
- hsa-miR-484
- hsa-miR-524-5p
- hsa-miR-545-3p
- hsa-miR-630
- hsa-miR-760
- hsa-miR-769-5p
- hsa-miR-9-3p
- hsa-miR-9-5p
- hsa-miR-92a-3p
- hsa-miR-935
- hsa-miR-941
- hsa-miR-98-5p
